deoxyribose phosphate catabolic process
Macaca mulatta, Gene Ontology annotations

The chemical reactions and pathways resulting in the breakdown of deoxyribose phosphate, the phosphorylated sugar 2-deoxy-erythro-pentose.

Identifier: GO:0046386
Synonyms: deoxyribose phosphate breakdown; deoxyribose phosphate catabolism; deoxyribose phosphate degradation
Parent terms: is a organophosphate catabolic process; is a carbohydrate derivative catabolic process
Child terms with annotated genes: purine deoxyribonucleotide catabolic process (10); deoxyribonucleoside triphosphate catabolic process (7); pyrimidine deoxyribonucleotide catabolic process (12)
Aspect: biological process
Evidence codes: IEA electronic annotation

Genes annotated directly (1):
- DERA (deoxyribose-phosphate aldolase): involved in, IEA

Further genes annotated to more specific terms (21):
DPYD UPP1 NT5C NUDT18 DCTPP1 XDH SAMHD1 GDA A0A5F7ZE21 NUDT15 NT5M A0A5F7ZFW5 CDA ADA NT5C1A UPB1 UPP2 DPYS NT5C2 ITPA DUT
